Organism: Homo sapiens
Source: Enrichr library PFOCR Pathways 2023
Set type: genes read from a pathway figure of a published paper
Resource: https://pfocr.wikipathways.org/

Genes (10):
- BCL10 (BCL10 immune signaling adaptor)
- CD40 (CD40 molecule)
- EGFR (epidermal growth factor receptor)
- LTBR (lymphotoxin beta receptor)
- MALT1 (MALT1 paracaspase)
- MYD88 (MYD88 innate immune signal transduction adaptor)
- NLK (nemo like kinase)
- STAT3 (signal transducer and activator of transcription 3)
- TNF (tumor necrosis factor)
- TRAF2 (TNF receptor associated factor 2)

Gene set: PMC6920321 F2
Study: PMC6920321
